Organism: Caenorhabditis elegans
Source: WormBase phenotype annotations

Genes whose perturbation gives this phenotype (100):
- pole-2 (putative DNA polymerase epsilon subunit 2): (RNAi) WBPaper00046953
- mdt-26 (TFIIS N-terminal domain-containing protein): (RNAi) WBPaper00046953
- wdr-12 (Ribosome biogenesis protein WDR12 homolog): (RNAi) WBPaper00005599
- mog-3 (Pre-mRNA-splicing factor CWC25 homolog): (RNAi) WBPaper00005599
- mev-1 (Succinate dehydrogenase cytochrome b560 subunit, mitochondrial): (allele) WBPaper00046760
- gad-1 (Gastrulation defective protein 1): (RNAi) WBPaper00046953
- pst-1 (Adenosine 3'-phospho 5'-phosphosulfate transporter 1): (allele) WBPaper00035477
- clk-1 (NADPH-dependent 3-demethoxyubiquinone 3-hydroxylase, mitochondrial): (allele) WBPaper00036073
- phf-5 (PHD finger-like domain-containing protein 5A): (RNAi) WBPaper00046953
- eat-3 (Dynamin-like GTPase OPA1, mitochondrial): (RNAi) WBPaper00005599
- tpk-1 (thiamine pyrophosphokinase 1): (allele) WBPaper00036073
- rpn-5 (PCI domain-containing protein): (RNAi) WBPaper00046953
- clk-10: (allele) WBPaper00036073
- clk-5: (allele) WBPaper00036073
- ucr-2.3 (Peptidase M16 N-terminal domain-containing protein): (RNAi) WBPaper00005599
- pabp-2 (RRM domain-containing protein): (RNAi) WBPaper00004402; (RNAi) WBPaper00005599
- mrpl-9 (Large ribosomal subunit protein bL9m): (RNAi) WBPaper00046953
- cpsf-1 (Cleavage/polyadenylation specificity factor A subunit C-terminal domain-containing protein;putative cleavage and polyadenylation specificity factor subunit 1): (RNAi) WBPaper00046953
- byn-1 (Cell adhesion protein byn-1): (RNAi) WBPaper00046953
- dap-3 (Small ribosomal subunit protein mS29): (RNAi) WBPaper00046953
- dnj-22 (J domain-containing protein): (RNAi) WBPaper00005599
- eif-2alpha (Eukaryotic translation initiation factor 2 subunit 1): (RNAi) WBPaper00046953
- nsun-1 (26S rRNA (cytosine-C(5))-methyltransferase nsun-1): (RNAi) WBPaper00005599
- cyh-1 (Cyclin-H): (RNAi) WBPaper00046953
- cdc-73 (Cell division cycle protein 73): (RNAi) WBPaper00046953
- rars-1 (putative arginine--tRNA ligase, cytoplasmic): (RNAi) WBPaper00005599
- mex-5 (Zinc finger protein mex-5): (RNAi) WBPaper00046953
- ZC434.4 (Ribosomal RNA-processing protein 7 homolog): (RNAi) WBPaper00005599
- mrpl-15 (Large ribosomal subunit protein uL15m): (RNAi) WBPaper00004402
- nud-1 (Nuclear migration protein nudC): (RNAi) WBPaper00046953
- W07E6.5 (G_PROTEIN_RECEP_F2_4 domain-containing protein): (RNAi) WBPaper00005599
- dlc-1 (Dynein light chain 1, cytoplasmic): (RNAi) WBPaper00046953
- hmp-2 (Armadillo/beta-catenin-like repeat protein;Beta-catenin-like protein hmp-2): (RNAi) WBPaper00046953
- gsy-1 (Glycogen): (RNAi) WBPaper00046953
- cyl-1 (Cyclin L homolog cyl-1): (RNAi) WBPaper00046953
- vrp-1 (Vitellogenin Regulating Protein): (allele) WBPaper00065275
- pri-1 (DNA primase small subunit): (RNAi) WBPaper00046953
- syf-1 (Pre-mRNA-splicing factor SYF1): (RNAi) WBPaper00046953
- ndua-13 (NADH dehydrogenase): (RNAi) WBPaper00004402; (RNAi) WBPaper00046953
- ama-1 (DNA-directed RNA polymerase II subunit RPB1): (RNAi) WBPaper00046953
- ceh-60 (Homeobox protein ceh-60): (allele) WBPaper00065275
- hsp-6 (Heat shock protein hsp-6): (RNAi) WBPaper00046953
- timm-17B.1 (putative mitochondrial import inner membrane translocase subunit tim-17B.1): (RNAi) WBPaper00046953
- cye-1 (G1/S-specific cyclin-E): (RNAi) WBPaper00046953
- dhfr-1 (Putative dihydrofolate reductase): (RNAi) WBPaper00046953
- repo-1 (Splicing factor 3A subunit 2): (RNAi) WBPaper00046953
- mrpl-18 (Large ribosomal subunit protein uL18m): (RNAi) WBPaper00046953
- eif-2beta (Eukaryotic translation initiation factor 2 subunit 2): (RNAi) WBPaper00046953
- cyc-1 (Cytochrome c domain-containing protein): (RNAi) WBPaper00004402
- cdk-9 (putative cyclin-dependent kinase 9): (RNAi) WBPaper00046953
- cdc-25.2 (M-phase inducer phosphatase;M-phase inducer phosphatase cdc-25.2): (RNAi) WBPaper00046953
- pole-3 (DNA polymerase epsilon subunit 3): (RNAi) WBPaper00046953
- cdk-2 (Cyclin-dependent kinase 2;cyclin-dependent kinase): (RNAi) WBPaper00046953
- clk-6: (allele) WBPaper00036073
- nhr-6 (Nuclear hormone receptor family member nhr-6): (RNAi) WBPaper00046953
- taf-4 (Transcription initiation factor TFIID subunit 4): (RNAi) WBPaper00046953
- snr-3 (Sm domain-containing protein;putative small nuclear ribonucleoprotein Sm D1): (RNAi) WBPaper00046953
- wdr-20 (WD repeat-containing protein 20 homolog;WD_REPEATS_REGION domain-containing protein): (RNAi) WBPaper00005599
- F33D11.10 (RNA helicase): (RNAi) WBPaper00046953
- nifk-1 (RRM domain-containing protein): (RNAi) WBPaper00005599
- ndub-10 (NADH dehydrogenase): (RNAi) WBPaper00046953
- rps-10 (Plectin/eS10 N-terminal domain-containing protein): (RNAi) WBPaper00046953
- aos-1 (SUMO-activating enzyme subunit aos-1): (RNAi) WBPaper00005599
- T26A8.4 (C3H1-type domain-containing protein): (RNAi) WBPaper00005599
- nol-58 (Nop domain-containing protein): (RNAi) WBPaper00005599
- sip-1 (Stress-induced protein 1): (allele) WBPaper00046847
- F36A2.7 (Cytochrome c oxidase subunit 4): (RNAi) WBPaper00004402
- pfs-2 (pre-mRNA 3' end processing protein pfs-2): (RNAi) WBPaper00046953
- clk-4: (allele) WBPaper00036073
- F58F12.1 (ATP synthase subunit delta, mitochondrial): (RNAi) WBPaper00046953
- clk-9: (allele) WBPaper00036073
- rba-1 (putative histone-binding protein rba-1): (RNAi) WBPaper00046953
- ceh-32 (Homeobox protein ceh-32): (RNAi) WBPaper00046953
- cpsf-2 (putative cleavage and polyadenylation specificity factor subunit 2): (RNAi) WBPaper00046953
- rnp-7 (U1 small nuclear ribonucleoprotein 70 kDa): (RNAi) WBPaper00046953
- fib-1 (rRNA 2'-O-methyltransferase fibrillarin): (RNAi) WBPaper00005599
- rrsr-1 (Ribosome biogenesis regulatory protein homolog): (RNAi) WBPaper00005599
- clk-7: (allele) WBPaper00036073
- isp-1 (Cytochrome b-c1 complex subunit Rieske, mitochondrial): (allele) WBPaper00046760
- btb-6 (BTB domain-containing protein): (RNAi) WBPaper00005599
- cdc-5L (Cell division cycle 5-like protein): (RNAi) WBPaper00046953
- prp-19 (Pre-mRNA-processing factor 19): (RNAi) WBPaper00046953
- taf-1 (Bromo domain-containing protein;Transcription initiation factor TFIID subunit 1): (RNAi) WBPaper00046953
- pcn-1 (Proliferating cell nuclear antigen): (RNAi) WBPaper00046953
- inf-1 (Eukaryotic initiation factor 4A): (RNAi) WBPaper00046953
- ints-9 (Beta-Casp domain-containing protein): (RNAi) WBPaper00046953
- cacn-1 (Splicing factor Cactin): (RNAi) WBPaper00046953
- emb-5 (Suppressor of Ty 6 homolog): (RNAi) WBPaper00046953
- rpb-3 (DNA-directed RNA polymerase RpoA/D/Rpb3-type domain-containing protein): (RNAi) WBPaper00046953
- prp-38 (Pre-mRNA-splicing factor 38): (RNAi) WBPaper00046953
- ints-11 (Integrator complex subunit 11): (RNAi) WBPaper00046953
- imb-3 (Importin N-terminal domain-containing protein): (RNAi) WBPaper00046953
- phb-1 (Mitochondrial prohibitin complex protein 1): (RNAi) WBPaper00046953
- F43D9.8 (ncRNA): (allele) WBPaper00046847
- spt-16 (FACT complex subunit spt-16): (RNAi) WBPaper00046953
- cpsf-3 (Cleavage and polyadenylation specificity factor subunit 3): (RNAi) WBPaper00046953
- stip-1 (Septin and tuftelin-interacting protein 1 homolog;Tuftelin interacting protein N-terminal domain-containing protein): (RNAi) WBPaper00046953
- syf-2 (Pre-mRNA-splicing factor syf-2): (RNAi) WBPaper00046953
- rnf-113 (putative E3 ubiquitin-protein ligase rnf113): (RNAi) WBPaper00046953
- prp-31 (U4/U6 small nuclear ribonucleoprotein Prp31): (RNAi) WBPaper00046953

Phenotype: slow embryonic development
The progression through stages between fertilization to hatching are temporally retarded.
Identifier: WBPhenotype:0000042
Parent terms: is a slow development; is a embryonic development variant
